Organism: Homo sapiens
Source: ChEA3, Enrichr query co-occurrence library
Content: the 300 genes that most often appear with the factor in gene lists submitted for enrichment analysis

Co-occurring genes (298):
ZNF91, EGR1, NCOA3, ZNF253, ZNF493, ZNF254, ZNF85, ZNF737, AURKB, PXDN, ZNF107, ZNF626, LRIG1, HOOK2, ZNF100, ZNF681, PTP4A3, ZNF93, SERPINB8, PCDHB16, ZNF682, ZNF506, ZNF431, FGFR1, DLEC1,
ZNF117, VSIG2, FOS, ZNF708, DDR2, ZNF675, ZNF429, HOOK1, ZNF486, NFIB, ZNF83, PIK3R1, ZNF430, ZNF528, THBS1, CXCL10, LCOR, CADPS2, ARHGAP42, ZNF738, IGFBP5, FZD9, PKN1, DUSP6, PBX1,
COLEC11, BHLHE40, PIGU, TXNIP, ZNF273, ZNF92, CHEK2, VCAN, FAT1, CD44, CELSR1, MKI67, AHR, DUSP4, NREP, RGS2, INSIG1, POLR1G, CCN2, FN1, SYNE1, TCF7L2, ZNF680, CXCR4, BCL11A,
FANCA, SYTL2, ZBTB20, ENC1, POPDC1, SGK3, RFX7, SATB1, MLF2, RORA, CYP21A2, ZEB1, ZNF141, CCND1, SGK1, SELENOP, IQGAP2, PDPK1, MYEF2, POLR1B, PDK4, RFX3, PIK3R3, NR3C2, DUSP5,
ATRX, SYT1, ARRDC3, DUSP12, SESN3, CCND2, GNPDA1, SOX4, ITGA6, ZNF711, ALCAM, JUN, KIT, ROBO1, BAZ2B, PEG10, MEF2C, MYC, ITM2A, MAP1B, ZNF347, ZNF415, ZNF610, VIM, SORL1,
SMIM29, C3, BMP2, TNC, ZBTB16, DMD, ARHGAP5, ENPP2, ENPP5, GJA1, OSER1, SSBP2, TMEM47, DPYSL2, ZNF606, CPA4, MELTF, ZNF292, DMTF1, CXXC1, ETV1, PTPRM, SLIT2, ZFP82, SLC2A3,
CLU, CRIM1, ZFP14, ADD3, ZNF160, PLCB4, PRNP, ABCA1, ITGB8, DNMT3A, GCNT1, CREBRF, LIFR, CDK6, CCL2, COL5A2, NEGR1, TINAGL1, ARID5B, FLRT3, PRKCSH, LPAR1, IFIT3, ZNF439, CDKN1A,
NIBAN1, CENPE, FLRT2, GBP2, GPM6B, ABCB1, POLR2D, PLPPR3, MME, CHD6, CA2, TTK, ATP8A1, LRP6, EDIL3, PTEN, ZNF138, IFI44, NEDD4L, ANXA1, METAP2, PGAP1, LPL, TET1, NRCAM,
RRM2, ID4, ZNF518A, ASPM, PRKACB, TOX, MYO5C, KAT6B, NDRG1, PDE4DIP, MELK, NFE2L3, SOCS2, BPTF, ZNF28, CTDSP2, MCM6, HHAT, CYBRD1, GASK1B, PPP1R9A, FAR2, BEX4, XAF1, INTS6,
IFI44L, TMT1A, VAV3, ZNF260, NUAK1, DDIT4, TIMP3, ADAMTS1, SLC12A2, ZNF667, GUCY1A1, CNTN1, PDE4B, AASS, MBTD1, CYP1B1, SEMA6A, LGALSL, RESF1, ITM2C, ATP1B1, ZC3H6, CCN1, IGF2BP3, ZSCAN18,
ZFP30, TRPS1, ABAT, MSH2, KIF20B, ZNF257, SMC2, ANK3, MYB, PHLDA1, EFEMP1, HDAC9, NRIP1, TGFB2, CAVIN2, HECA, ID1, TRIM2, PTPN13, TENT5A, ID2, ERBIN, SALL2, TNRC6B, RAB27B,
ZNF608, LYZ, ATOSA, NR4A1, SLC47A1, GCA, HMOX1, TSC22D3, RETREG1, HMGCS1, ZNF33A, ZNF320, NBEA, PRKAA2, PROM1, F2R, SOAT2, EPHA4, TRAF3, FOXP1, HOOK3, MTUS1, DAB2

Transcription factor: ZNF43 (zinc finger protein 43)
